Aplastic/hypoplastic toenail
Homo sapiens, DisGeNET, all sources

UMLS: C1856749
Class: Finding

Score 0.1 to 0.3 (23):
- DKC1 (dyskerin pseudouridine synthase 1)
- GPC4 (glypican 4)
- RBPJ (recombination signal binding protein for immunoglobulin kappa J region)
- NOTCH1 (notch receptor 1)
- PARN (poly(A)-specific ribonuclease)
- SHOX (SHOX homeobox)
- TERC (telomerase RNA component)
- TERT (telomerase reverse transcriptase)
- GDF5 (growth differentiation factor 5)
- NOG (noggin)
- TINF2 (TERF1 interacting nuclear factor 2)
- RTEL1 (regulator of telomere elongation helicase 1)
- DLL4 (delta like canonical Notch ligand 4)
- WRAP53 (WD repeat containing antisense to TP53)
- NOP10 (NOP10 ribonucleoprotein)
- NHP2 (NHP2 ribonucleoprotein)
- ARHGAP31 (Rho GTPase activating protein 31)
- DOCK6 (dedicator of cytokinesis 6)
- USB1 (U6 snRNA biogenesis phosphodiesterase 1)
- CTC1 (CST telomere replication complex component 1)
- CKAP2L (cytoskeleton associated protein 2L)
- UNC80 (unc-80 subunit of NALCN channel complex)
- EOGT (EGF domain specific O-linked N-acetylglucosamine transferase)
